GO term: muscle tissue morphogenesis
Species: Rattus norvegicus
Database: Gene Ontology annotations
Description: The process in which the anatomical structures of muscle tissue are generated and organized. Muscle tissue consists of a set of cells that are part of an organ and carry out a contractive function.
Identifier: GO:0060415
Parent terms: is a tissue morphogenesis; part of muscle organ morphogenesis
Child terms with annotated genes: muscular septum morphogenesis (5); cardiac muscle tissue morphogenesis (69); aorta smooth muscle tissue morphogenesis (6)
Aspect: biological process
Evidence codes: ISO sequence orthology

Genes annotated directly (1):
- Shox2 (SHOX homeobox 2): involved in, ISO

Genes annotated directly: acts upstream of or within, ISO (5):
Pax7, Myf5, Tbx1, Adarb1, Myf6

Further genes annotated to more specific terms (77):
- Naglu (N-acetyl-alpha-glucosaminidase)
- Tcap (titin-cap)
- Foxc2 (forkhead box C2)
- Dll4 (delta like canonical Notch ligand 4)
- Mir143 (microRNA 143)
- Foxc1 (forkhead box C1)
- Myl3 (myosin light chain 3)
- Smad4 (SMAD family member 4)
- Zfpm2 (zinc finger protein, multitype 2)
- Nkx2-5 (NK2 homeobox 5)
- Foxh1 (forkhead box H1)
- Pkp2 (plakophilin 2)
- Eng (endoglin)
- Sirt6 (sirtuin 6)
- Ccm2l (CCM2 like scaffold protein)
- Col3a1 (collagen type III alpha 1 chain)
- Heg1 (heart development protein with EGF-like domains 1)
- Med1 (mediator complex subunit 1)
- Chd7 (chromodomain helicase DNA binding protein 7)
- Mir195 (microRNA 195)
- Isl1 (ISL LIM homeobox 1)
- Hey1 (hes-related family bHLH transcription factor with YRPW motif 1)
- Ube4b (ubiquitination factor E4B)
- Tgfbr3 (transforming growth factor beta receptor 3)
- Smad7 (SMAD family member 7)
- Myh7 (myosin heavy chain 7)
- Tgfb1 (transforming growth factor, beta 1)
- Lrp2 (LDL receptor related protein 2)
- Zfpm1 (zinc finger protein, multitype 1)
- Ryr2 (ryanodine receptor 2)
- Bmp2 (bone morphogenetic protein 2)
- Actc1 (actin, alpha, cardiac muscle 1)
- Rxra (retinoid X receptor alpha)
- Myl2 (myosin light chain 2)
- Ankrd1 (ankyrin repeat domain 1)
- Fzd1 (frizzled class receptor 1)
- Ednra (endothelin receptor type A)
- Tnnc1 (troponin C1, slow skeletal and cardiac type)
- Tnnt2 (troponin T2, cardiac type)
- Pou4f1 (POU class 4 homeobox 1)
- Tgfbr1 (transforming growth factor, beta receptor 1)
- Efemp2 (EGF-like fibulin extracellular matrix protein 2)
- Ly6e (lymphocyte antigen 6 family member E)
- Vangl2 (VANGL planar cell polarity protein 2)
- Bmp10 (bone morphogenetic protein 10)
- Mylk2 (myosin light chain kinase 2)
- Nrg1 (neuregulin 1)
- Dsp (desmoplakin)
- Hey2 (hes-related family bHLH transcription factor with YRPW motif 2)
- Asz1 (ankyrin repeat, SAM and basic leucine zipper domain containing 1)
- Tnni1 (troponin I1, slow skeletal type)
- Bcl2l13 (Bcl2-like 13)
- Fgfr2 (fibroblast growth factor receptor 2)
- Hand1 (heart and neural crest derivatives expressed 1)
- Fkbp1a (FKBP prolyl isomerase 1A)
- Fzd2 (frizzled class receptor 2)
- Pitx2 (paired-like homeodomain 2)
- Tpm1 (tropomyosin 1)
- Bmpr1a (bone morphogenetic protein receptor type 1A)
- Nog (noggin)
- S1pr1 (sphingosine-1-phosphate receptor 1)
- Mir145 (microRNA 145)
- Ptcd2 (pentatricopeptide repeat domain 2)
- Wnt2 (Wnt family member 2)
- Prox1 (prospero homeobox 1)
- Mybpc3 (myosin binding protein C3)
- Ttn (titin)
- Mylk (myosin light chain kinase)
- Tbx20 (T-box transcription factor 20)
- Myh6 (myosin heavy chain 6)
- Egln1 (egl-9 family hypoxia-inducible factor 1)
- Rbpj (recombination signal binding protein for immunoglobulin kappa J region)
- Tgfb2 (transforming growth factor, beta 2)
- Notch1 (notch receptor 1)
- Xirp2 (xin actin-binding repeat containing 2)
- Tnni3 (troponin I3, cardiac type)
- Col11a1 (collagen type XI alpha 1 chain)
